Organism: Homo sapiens
Source: RegNetwork

Targets (3):
- POMGNT1 (protein O-linked mannose N-acetylglucosaminyltransferase 1 (beta 1,2-))
- AMACR (alpha-methylacyl-CoA racemase)
- ABCA1 (ATP binding cassette subfamily A member 1)

Regulator: ZNF202 (zinc finger protein 202)
